# intestine muscularis

Organism: Mus musculus
Source: Alliance of Genome Resources curated wild-type expression
Aspect: anatomical structure

Genes expressed here (41):
- Gpx2 (glutathione peroxidase 2): (TS23, RNA in situ) PMID:21323725; (TS25, RNA in situ) PMID:21323725; 4 more
- Dmd (dystrophin, muscular dystrophy): (TS23, RNA in situ) PMID:1429837
- Bmp7 (bone morphogenetic protein 7): (TS22, RNA in situ) PMID:7605753
- Id3 (inhibitor of DNA binding 3): (TS22, RNA in situ) PMID:8922523
- Itga9 (integrin alpha 9): (TS24, immunohistochemistry) PMID:22654117
- Hmgn2 (high mobility group nucleosomal binding domain 2): (TS25, RNA in situ) PMID:9727833
- Arhgef12 (Rho guanine nucleotide exchange factor 12): (TS28, immunohistochemistry) PMID:14513355; (TS27, immunohistochemistry) PMID:14513355
- Ntf3 (neurotrophin 3): (TS21, knock-in reporter) PMID:20387078; (TS25, knock-in reporter) PMID:20387078; 1 more
- Sostdc1 (sclerostin domain containing 1): (TS28, knock-in reporter) PMID:23994639
- Id2 (inhibitor of DNA binding 2): (TS22, RNA in situ) PMID:8922523
- Ppp1r14a (protein phosphatase 1, regulatory inhibitor subunit 14A): (TS25, immunohistochemistry) PMID:19437030
- Lims1 (LIM and senescent cell antigen-like domains 1): (TS24, RNA in situ) PMID:12651156
- Tnc (tenascin C): (TS25, immunohistochemistry) PMID:2461951
- Tgfb1 (transforming growth factor, beta 1): (TS22, immunohistochemistry) PMID:9724050; (TS21, immunohistochemistry) PMID:9724050; 2 more
- Ager (advanced glycosylation end product-specific receptor): (TS24, immunohistochemistry) PMID:19679874
- Gpx3 (glutathione peroxidase 3): (TS23, immunohistochemistry) PMID:21948268; (TS26, immunohistochemistry) PMID:21948268; 10 more
- Sod2 (superoxide dismutase 2, mitochondrial): (TS24, immunohistochemistry) PMID:21710439; (TS23, RNA in situ) PMID:21710439; 10 more
- Sod1 (superoxide dismutase 1, soluble): (TS25, immunohistochemistry) PMID:18716442; (TS23, immunohistochemistry) PMID:18716442; 4 more
- Ccn5 (cellular communication network factor 5): (TS24, immunohistochemistry) PMID:18481203; (TS22, immunohistochemistry) PMID:18481203
- Dlk1 (delta like non-canonical Notch ligand 1): (TS24, immunohistochemistry) PMID:30888503
- Adm (adrenomedullin): (TS22, immunohistochemistry) PMID:9724050; (TS24, immunohistochemistry) PMID:9724050; 2 more
- Ccn2 (cellular communication network factor 2): (TS24, immunohistochemistry) PMID:18481203; (TS22, immunohistochemistry) PMID:18481203
- Acta2 (actin alpha 2, smooth muscle, aorta): (TS21, immunohistochemistry) PMID:24839873; (TS26, immunohistochemistry) PMID:23266329; 1 more
- Thbs2 (thrombospondin 2): (TS24, RNA in situ) PMID:8400410
- Tgfbr1 (transforming growth factor, beta receptor I): (TS21, immunohistochemistry) PMID:9879710; (TS24, immunohistochemistry) PMID:9879710; 2 more
- Pdgfc (platelet-derived growth factor, C polypeptide): (TS21, RNA in situ) PMID:10960785
- Hmga2 (high mobility group AT-hook 2): (TS25, RNA in situ) PMID:9824208; (TS22, RNA in situ) PMID:9824208
- Nrg1 (neuregulin 1): (TS22, RNA in situ) PMID:8095334
- Bcl2 (B cell leukemia/lymphoma 2): (TS22, immunohistochemistry) PMID:8030757
- Tgfbr2 (transforming growth factor, beta receptor II): (TS23, immunohistochemistry) PMID:9879710; (TS24, immunohistochemistry) PMID:9879710; 2 more
- Tagln (transgelin): (TS23, immunohistochemistry) PMID:17183527
- Sgpl1 (sphingosine phosphate lyase 1): (TS26, immunohistochemistry) PMID:23041657; (TS23, immunohistochemistry) PMID:23041657
- Pcdha9 (protocadherin alpha 9): (TS22, immunohistochemistry) PMID:29477871
- Tcf21 (transcription factor 21): (TS22, RNA in situ) PMID:9507058
- Shc4 (SHC (Src homology 2 domain containing) family, member 4): (TS24, immunohistochemistry) PMID:21117147; (TS25, immunohistochemistry) PMID:21117147
- Sod3 (superoxide dismutase 3, extracellular): (TS24, RNA in situ) PMID:21156216; (TS25, RNA in situ) PMID:21156216; 1 more
- Svep1 (sushi, von Willebrand factor type A, EGF and pentraxin domain containing 1): (TS24, immunohistochemistry) PMID:22654117
- Foxf1 (forkhead box F1): (TS24, RNA in situ) PMID:9486531
- Id1 (inhibitor of DNA binding 1, HLH protein): (TS22, RNA in situ) PMID:8922523
- Ceacam1 (CEA cell adhesion molecule 1): (TS23, RNA in situ) PMID:2133556
- Lims2 (LIM and senescent cell antigen like domains 2): (TS24, RNA in situ) PMID:12651156

Identifier: EMAPA:35441
Parent terms: is a gut muscularis; part of intestine
